microRNA set: NONHSAG021924
Species: Homo sapiens
Database: miEAA, NPInter mature

microRNAs (6):
- hsa-miR-145-3p
- hsa-miR-370-3p
- hsa-miR-491-3p
- hsa-miR-5195-3p
- hsa-miR-670-5p
- hsa-miR-6893-3p
